# GOBP_NEUROENDOCRINE_CELL_DIFFERENTIATION

Organism: Homo sapiens
Source: MSigDB 2026.2.Hs, GO biological process

neuroendocrine cell differentiation

Members (7):
ARX, BCCIP, BMP2, INSM1, PAX4, RFX6, WNT11

Exact source: GO:0061101
